Fraxidin
Homo sapiens, Probes & Drugs

Targets (5):
- CA13 (carbonic anhydrase 13): biochemical pActivity 4.02
- CA1 (carbonic anhydrase 1): biochemical pActivity 5.0
- CA9 (carbonic anhydrase 9): biochemical pActivity 6.07
- CA7 (carbonic anhydrase 7): biochemical pActivity 5.25
- CA12 (carbonic anhydrase 12): biochemical pActivity 5.11
